LYSERGOL
Homo sapiens, Probes & Drugs

Targets (20):
- ALDH1A1 (aldehyde dehydrogenase 1 family member A1): biochemical pActivity 4.9
- CYP2D6 (cytochrome P450 family 2 subfamily D member 6 (gene/pseudogene)): biochemical pActivity 7.6
- FFP: biochemical pActivity 5.7
- GAA (alpha glucosidase): biochemical pActivity 4.45
- HSD17B10 (hydroxysteroid 17-beta dehydrogenase 10): biochemical pActivity 4.8
- HTR1A (5-hydroxytryptamine receptor 1A): biochemical pActivity 7.82
- HTR1B (5-hydroxytryptamine receptor 1B): agonist; biochemical pActivity 8.2
- HTR1D (5-hydroxytryptamine receptor 1D): agonist; biochemical pActivity 9.2
- HTR1E (5-hydroxytryptamine receptor 1E): agonist; biochemical pActivity 7.4
- HTR1F (5-hydroxytryptamine receptor 1F): biochemical pActivity 7.82
- HTR2A (5-hydroxytryptamine receptor 2A): biochemical pActivity 6.8
- HTR2B (5-hydroxytryptamine receptor 2B): biochemical pActivity 6.8
- HTR2C (5-hydroxytryptamine receptor 2C): biochemical pActivity 6.8
- KDM4E (lysine demethylase 4E): biochemical pActivity 4.55
- MAPT (microtubule associated protein tau): biochemical pActivity 4.55
- MEX-5: biochemical pActivity 4.27
- POS-1: biochemical pActivity 4.69
- TAAR1 (trace amine associated receptor 1): cellular pActivity 5.23
- TGR: biochemical pActivity 4.95
- USP2 (ubiquitin specific peptidase 2): biochemical pActivity 5.4
